Transcription factor: PPARG (peroxisome proliferator activated receptor gamma)
Species: Homo sapiens
Database: ChEA3 tissue library, cervix
Content: genes co-expressed with the factor in samples of this tissue

Co-expressed genes (300):
U2AF1L4, MDGA2, FOXB1, BTN3A2, ZSWIM1, EFR3B, GPR35, FAM124A, LYPD4, RP11-628J14.1, ELAVL3, EIF4BP7, AFMID, KCNMB4, HMGN1P14, AC006509.7, RSRC1, ASGR1, CNDP1, C9orf78, FAM110D, SCUBE1, TTC39C, PPIAL4G, AMER3,
USF1, CNR2, PSG2, RP5-994D16.11, FAM76A, SLC25A48, FGF8, SLC4A1, MIR9-1HG, POU2F3, RP11-451G4.2, GBP1P1, PPM1N, GPLD1, AC083899.1, BROX, DAW1, RP1-34L19.1, CELF5, RAB12, DPP6, CELF4, BTBD7P1, RP11-154D6.2, RIPPLY3,
SYCP3, LRRC37A, KLLN, CACNA1A, CCNDBP1, EMX2, PPIL6, AICDA, PPARA, RPS3AP46, SLC60A2P1, AC004386.4, AC008686.1, SLC26A4, AC074141.3, MS4A10, UBTFL11, SHOX, SLC22A2, DCLRE1C, FAM234B, ZNF66, LRRC4C, TRIM72, GCM1,
NIFKP4, MMACHC, SERAC1, SLC41A2, ALG14, BPNT1, SPATA4, RHD, BAG4, OPRK1, MAST3, GRIA4, AC013470.6, RP11-345J4.3, PDE11A, ZNF333, PCDH9, ADRB1, HEPACAM, KXD1, RPS2P45, PAX5, RP11-354K4.1, CNKSR2, RP4-569D19.5,
LLNLF-187D8.1, CDKL1, CD3G, DOK2, RP11-325O24.5, GNPTAB, SULT1A1, CACNA1E, ZNF578, ADAM5, COMP, AC091493.1, THRB, ANKS4B, UBE2D4, PARD6B, ODAD3, CTD-2062F14.2, MYO3B, LMO3, ADCY9, LRRC19, CCL26, IL1RAPL1, RND2,
GPM6B, PIGX, GPR83, PHYHD1, TPI1P1, RND1, TBR1, GDPGP1, SLC15A1, RP5-928E24.4, NEUROD1, PCNX2, RP11-93O17.2, STAG2, NOVA1, ZNF610, ZNF284, ZNF688, GPATCH2, ABC7-42418200C9.1, ZC2HC1C, HTATSF1P1, FOXP2, SLITRK1, RP11-483G21.3,
ZNF286B, DPPA4, RP11-350G24.2, RP11-349N19.2, CTC1, LGI1, PRCP, OR8B7P, ERBB3, TCEANC, CCDC170, SRGAP2B, LIN52, EMCN, ENPP1, RPL7AP66, ADAMTS18, RP11-266L9.1, RP11-288C17.1, ATP8A2, FAM178B, FGF18, NUDT4B, NUDT4P2, RP11-1021N1.1,
USP27X, GAPDHP68, KB-1980E6.2, ITPRIPL1, RP11-475E11.9, HMGN1P16, CEBPZOS, IL12RB1, NEK10, ATP5MC2P4, CBX3P9, RP1-203P18.1, MTX1LP, OR2A2, RNF5P1, HNF1B, CT45A8, RP11-638L3.4, CT45A9, MYADML, DNAJB5P1, KRT18P36, HABP2, RP11-788M5.3, BCLAF1P2,
FBXL17, ZNF75A, ZNF683, SLC25A42, MSX1, ASPRV1, ABC13-48559800H2.1, HES7, SIX3, SFI1, SARDH, MEMO1, PMF1-BGLAP, FOXJ1, RPSAP6, KLHDC1, ZNF546, IBA57, TRIM67, FKBP9P1, PIP5K1B, ZNF285, TNFRSF13C, AC010886.2, GSDMA,
CTD-2521M24.13, ZNF414, PDILT, FCGR2A, RAB2B, RP11-820K3.2, IRX2, HMGB3P24, OTUD7A, PCDHB1, SHROOM1, ZNF280B, ELAPOR1, STRIP2, PAFAH2, MIGA1, SLC36A3, F8A2, RNASEH2B, PAK5, PTGIR, MTHFD2P1, ARHGAP44, GNRHR2P1, ZNF385D,
ZNF792, ZNF483, CD180, GDF5, CCNC, TMEM239, ANKRD13D, SLC35G5, AC005086.2, KLHL30, CDH7, RBFOX3, ZNF320, RNF122, MIXL1, ICA1L, SYT14, RIMKLBP1, RP11-473P24.2, UNGP1, GLDN, GLRA1, PODNL1, WBP2NL, IPO8P1,
SCRG1, KLK2, COX6B1P7, KAT8, ATP5MFP3, CTD-2269E23.4, FMO11P, RP11-703P11.1, BOD1P2, BSPH1, CTD-2355J17.2, CTD-2535P7.2, FTLP4, MTCO2P23, MTND1P29, OR4A12P, OR4A16, OR4C46, OR4X7P, OR52E4, OR5BM1P, OR5D3, OR5H2, OR5H5P, RBPJP5
